methylmalonic acidemia due to transcobalamin receptor defect
Drosophila melanogaster, Alliance of Genome Resources disease annotations

A methylmalonic acidemia characterized by autosomal recessive inheritance of low uptake of transcobalamin-bound cobalamin, but normal conversion to adenosylcobalamin and methylcobalamin and that has material basis in mutation in the CD320 gene.

Identifier: DOID:0060741
Synonyms: MATR; methylmalonic acidemia, TCblR type; methylmalonic aciduria due to transcobalamin receptor defect; methylmalonic aciduria, transient, due to transcobalamin receptor defect
Parent terms: is a methylmalonic acidemia
Evidence codes: IEA electronic annotation

Associated genes (2):
- CG6739 (uncharacterized protein): implicated via orthology, IEA based on CD320 (Hsa), Cd320 (Mmu)
- Culd (CUB and LDLa domain): implicated via orthology, IEA based on CD320 (Hsa), Cd320 (Mmu)
